de novo centriole assembly involved in multi-ciliated epithelial cell differentiation
Sus scrofa, Gene Ontology annotations

Centriole assembly in which a centriole arises de novo by a process involving an electron-dense structure known as a deuterosome, rather than by duplication of an existing centriole, and occurring as part of multi-ciliated epithelial cell differentiation.

Identifier: GO:0098535
Synonyms: de novo centriole assembly via deuterosome
Parent terms: is a de novo centriole assembly; part of multi-ciliated epithelial cell differentiation
Aspect: biological process
Evidence codes: IBA biological aspect of ancestor; IEA electronic annotation

Genes annotated directly (4):
- DEUP1 (deuterosome assembly protein 1): involved in, IBA; IEA
- CEP152 (centrosomal protein 152): involved in, IEA
- PLK4 (polo like kinase 4): involved in, IEA
- CEP63 (centrosomal protein 63): involved in, IBA
